microRNA set: LONP2
Species: Homo sapiens
Database: miEAA, NPInter precursor

microRNAs (6):
hsa-mir-30c-1, hsa-mir-320a, hsa-mir-181c, hsa-mir-181d, hsa-mir-32, hsa-mir-411
